# spondylometaphyseal dysplasia with corneal dystrophy

Organism: Danio rerio
Source: Alliance of Genome Resources disease annotations
Evidence codes: IEA electronic annotation

A spondylometaphyseal dysplasia characterized by spondylometaphyseal dysplasia and corneal dystrophy that has material basis in homozygous or compound heterozygous mutation in the PLCB3 gene on chromosome 11q13.1.

Associated genes (1):
- plcb3 (phospholipase C, beta 3 (phosphatidylinositol-specific)): implicated via orthology, IEA based on PLCB3 (Hsa)

Identifier: DOID:0112303
Synonyms: PLCB3-RELATED CONDITION; SMDCD
Parent terms: is a autosomal recessive disease; is a spondylometaphyseal dysplasia; is a corneal dystrophy
